# sperm cytoplasmic droplet

Organism: Gallus gallus
Source: Gene Ontology annotations
Aspect: cellular component
Evidence codes: IEA electronic annotation

A small amount of cytoplasm surrounded by a cell membrane that is generally retained in spermatozoa after spermiogenesis, when the majority of the cytoplasm is phagocytosed by Sertoli cells to produce what are called residual bodies. Initially, the droplet is located at the neck just behind the head of an elongated spermatid. During epididymal transit, the cytoplasmic droplet migrates caudally to the annulus at the end of the midpiece; the exact position and time varies by species. The cytoplasmic droplet consists of lipids, lipoproteins, RNAs, a variety of hydrolytic enzymes, receptors, ion channels, and Golgi-derived vesicles. The droplet may be involved in regulatory volume loss (RVD) at ejaculation, and in most species, though not in humans, the cytoplasmic droplet is lost at ejaculation. Note that the cytoplasmic droplet is distinct from 'excessive residual cytoplasm' that sometimes remains in epididymal spermatozoa, particularly when spermiogenesis has been disrupted.

Genes annotated directly (3):
- IFT172 (intraflagellar transport 172): located in, IEA
- NME8 (NME/NM23 family member 8): located in, IEA
- PITHD1 (PITH domain containing 1): located in, IEA

Identifier: GO:0097598
Synonyms: sperm residual cytoplasm
Parent terms: is a cytoplasmic vesicle
